Organism: Homo sapiens
Source: GenCC gene-disease validity submissions

Genes (1):
- KLHL7 (kelch like family member 7): moderate (autosomal recessive, Ambry Genetics); definitive (autosomal recessive, Illumina) PMID:21828050 PMID:27392078; strong (autosomal recessive, G2P) PMID:27392078 PMID:29074562; strong (autosomal recessive, PanelApp Australia) PMID:30300710 PMID:31856884; 1 more

Disease: PERCHING syndrome
Identifier: MONDO:0014890
